Gene set: Cor triatriatum
Species: Homo sapiens
Database: Enrichr library Rare Diseases AutoRIF Gene Lists
Set type: genes associated with a disease
Resource: https://amp.pharm.mssm.edu/geneshot/

Genes (29):
AGA, AIDA, APCS, ASL, BAD, BCR, CAD, CHIA, DHCR7, GAN, GPI, HCN4, HYAL2, KARS1, KY, MAL, MUSK, NODAL, PAM, PLAT, POLI, PSD, PTS, RAN, RHO,
SMS, SRI, STRADA, STS
